LINC01496
Homo sapiens, Enrichr library lncHUB lncRNA Co-Expression

Set type: genes whose expression correlates most with the named gene across public RNA-seq samples
Resource: https://amp.pharm.mssm.edu/lnchub/

Genes (100):
- PMEPA1 (prostate transmembrane protein, androgen induced 1)
- SLC45A3 (solute carrier family 45 member 3)
- TMEM121B (transmembrane protein 121B)
- TXNDC16 (thioredoxin domain containing 16)
- TRPM8 (transient receptor potential cation channel subfamily M member 8)
- ARHGEF26 (Rho guanine nucleotide exchange factor 26)
- STEAP2 (STEAP2 metalloreductase)
- RFPL2 (ret finger protein like 2)
- ASTN2 (astrotactin 2)
- CAMKK2 (calcium/calmodulin dependent protein kinase kinase 2)
- GOLM1 (golgi membrane protein 1)
- PDLIM5 (PDZ and LIM domain 5)
- ZNF614 (zinc finger protein 614)
- ZNF615 (zinc finger protein 615)
- TMPRSS2 (transmembrane serine protease 2)
- CUX2 (cut like homeobox 2)
- BEND4 (BEN domain containing 4)
- SLC4A4 (solute carrier family 4 member 4)
- KLK4 (kallikrein related peptidase 4)
- C1QTNF3-AMACR (C1QTNF3-AMACR readthrough (NMD candidate))
- ZNF613 (zinc finger protein 613)
- CSGALNACT1 (chondroitin sulfate N-acetylgalactosaminyltransferase 1)
- CPNE4 (copine 4)
- CHRM1 (cholinergic receptor muscarinic 1)
- PRKD1 (protein kinase D1)
- RWDD2A (RWD domain containing 2A)
- C19orf48P (chromosome 19 open reading frame 48, pseudogene)
- RDH11 (retinol dehydrogenase 11)
- OR51E1 (olfactory receptor family 51 subfamily E member 1)
- FAM13C (family with sequence similarity 13 member C)
- NWD1 (NACHT and WD repeat domain containing 1)
- ARHGAP6 (Rho GTPase activating protein 6)
- ADRB1 (adrenoceptor beta 1)
- TRPM4 (transient receptor potential cation channel subfamily M member 4)
- SLC30A4 (solute carrier family 30 member 4)
- ABCC4 (ATP binding cassette subfamily C member 4 (PEL blood group))
- NUDT11 (nudix hydrolase 11)
- SEC22C (SEC22 homolog C, vesicle trafficking protein)
- ATP2C1 (ATPase secretory pathway Ca2+ transporting 1)
- NKX3-1 (NK3 homeobox 1)
- OR51E2 (olfactory receptor family 51 subfamily E member 2)
- ARFGEF3 (ARFGEF family member 3)
- SERINC5 (serine incorporator 5)
- TRIM36 (tripartite motif containing 36)
- HOXB13 (homeobox B13)
- SPOCK1 (SPARC (osteonectin), cwcv and kazal like domains proteoglycan 1)
- NUDT10 (nudix hydrolase 10)
- TDRD6 (tudor domain containing 6)
- DHRS7 (dehydrogenase/reductase 7)
- ZNF761 (zinc finger protein 761)
- CREB3L4 (cAMP responsive element binding protein 3 like 4)
- KCNN2 (potassium calcium-activated channel subfamily N member 2)
- GRIN3A (glutamate ionotropic receptor NMDA type subunit 3A)
- ANO7 (anoctamin 7)
- PABPC1L2A (poly(A) binding protein cytoplasmic 1 like 2A)
- STEAP1 (STEAP family member 1)
- CDK19 (cyclin dependent kinase 19)
- TESK2 (testis associated actin remodelling kinase 2)
- ARFGAP3 (ARF GTPase activating protein 3)
- SEC11C (SEC11 homolog C, signal peptidase complex subunit)
- CAB39L (calcium binding protein 39 like)
- PABPC1L2B (poly(A) binding protein cytoplasmic 1 like 2B)
- ZNF350 (zinc finger protein 350)
- FAAH (fatty acid amide hydrolase)
- RNF41 (ring finger protein 41)
- TRIM68 (tripartite motif containing 68)
- NAAA (N-acylethanolamine acid amidase)
- SLC15A2 (solute carrier family 15 member 2)
- LUZP2 (leucine zipper protein 2)
- PEX10 (peroxisomal biogenesis factor 10)
- TRPV6 (transient receptor potential cation channel subfamily V member 6)
- TMEM178A (transmembrane protein 178A)
- AMACR (alpha-methylacyl-CoA racemase)
- NPDC1 (neural proliferation, differentiation and control 1)
- PPP3CA (protein phosphatase 3 catalytic subunit alpha)
- HOMER2 (homer scaffold protein 2)
- MTARC1 (mitochondrial amidoxime reducing component 1)
- GLO1 (glyoxalase I)
- SPDEF (SAM pointed domain containing ETS transcription factor)
- PNPLA7 (patatin like domain 7, lysophospholipase)
- ACP3 (acid phosphatase 3)
- ERGIC1 (endoplasmic reticulum-golgi intermediate compartment 1)
- KLK3 (kallikrein related peptidase 3)
- TUT7 (terminal uridylyl transferase 7)
- PLPP1 (phospholipid phosphatase 1)
- TMSB15A (thymosin beta 15A)
- RAB3B (RAB3B, member RAS oncogene family)
- FGF13 (fibroblast growth factor 13)
- PGM3 (phosphoglucomutase 3)
- PDE9A (phosphodiesterase 9A)
- MTREX (Mtr4 exosome RNA helicase)
- CHRNA2 (cholinergic receptor nicotinic alpha 2 subunit)
- PM20D2 (peptidase M20 domain containing 2)
- NDRG3 (NDRG family member 3)
- VPS26B (VPS26 retromer complex component B)
- FBXO25 (F-box protein 25)
- FOLH1 (folate hydrolase 1)
- PRAC1 (PRAC1 small nuclear protein)
- PRAC2 (PRAC2 small nuclear protein)
- KIF5C (kinesin family member 5C)
